Organism: Bos taurus
Source: Gene Ontology annotations
Aspect: biological process
Evidence codes: IEA electronic annotation

Genes annotated directly (1):
- HDAC1 (histone deacetylase 1): involved in, IEA

GO term: fungiform papilla formation
The developmental process pertaining to the initial formation of a spongiform papilla from unspecified parts. The fungiform papilla is a mushroom-shaped papilla of the tongue.
Identifier: GO:0061198
Parent terms: is a anatomical structure formation involved in morphogenesis; part of fungiform papilla morphogenesis
